AIDS Dementia Complex
Homo sapiens, Harmonizome dataset HuGE Navigator Gene-Phenotype Associations

A HIV encephalopathy and is_a brain disease that results_in infection in adults located_in brain, has_agent Human immunodeficiency virus 1 or has_agent Human immunodeficiency virus 2. The infection has_symptom cognitive impairment, has_symptom motor dysfunction, has_symptom behavioral change, and has_symptom speech problems.. A brain disease and is_a HIV encephalopathy that results_in infection in adults located_in brain, has_agent Human immunodeficiency virus 1 or has_agent Human immunodeficiency virus 2. The infection has_symptom cognitive impairment, has_symptom motor dysfunction, has_symptom behavioral change, and has_symptom speech problems. (Experimental Factor Ontology, EFO_0002608)

Set type: phenotype
Association: gene-phenotype associations by automated GWAS curation
Measurement: genetic association by text-mining

Genes (16):
APOE CCL2 CCL3 CCR5 CXCL12 HLA-A HLA-B HLA-DRB1 IL12B IL1A IL1B IL1RN IL4 PKNOX1 SLC6A3 TNF
